Set: TG(20:2n6/22:0/20:4(8Z,11Z,14Z,17Z))
Species: Homo sapiens
Database: Harmonizome dataset HMDB Metabolites of Enzymes
Link: http://www.hmdb.ca/metabolites/HMDB53337
Set type: metabolite
Association: protein-metabolite associations by manual literature curation
Measurement: association by literature curation

Genes (34):
APOA1, APOA4, APOA5, APOB, APOC3, APOE, CD36, CEL, CES1, CETP, CPT1A, CPT1B, CPT2, DGAT1, DGAT2, LIPA, LIPC, LIPE, LIPF, LIPG, LPL, MGLL, MOGAT1, MOGAT2, MOGAT3,
MTTP, P4HB, PLB1, PNLIP, PNLIPRP1, PNLIPRP2, PNPLA3, PNPLA4, SLC27A1
